Organism: Homo sapiens
Source: Harmonizome dataset COMPARTMENTS Curated Protein Localization Evidence Scores
Set type: cellular component
Association: protein-cellular component associations by integrating evidence from manual literature curation
Measurement: association by literature curation

Genes (1645):
ITGA4, ITGAV, ITGAM, IGF2R, ART3, UPK2, CFH, CFI, CFD, CFB, PRKAR2A, PRKAR2B, ITGA2B, CHMP5, ALPL, VMO1, NPC2, DAG1, PSMB2, CRIPTO, COL14A1, MB, ITCH, CHMP4B, SYT7,
IGKV1-17, SMPD1, ENO1, ENO3, PLA2G7, VGF, WNT3, WNT2, WNT1, LRRN4, WNT6, WNT4, DNPH1, PPT1, ADAM15, MEPE, FAM151A, PGLS, VPS28, TMC5, WNT10A, WNT10B, LAMB1, LAMB3, LAMB2,
LAMB4, ADSS2, CPN2, CPN1, KRT31, KRT32, KRT35, KRT37, KRT36, IL21, IL26, TIMP1, C4B, AHRR, MACROH2A2, BHMT, FTL, PLA2G2A, CYFIP1, CYFIP2, REG1A, REG1B, IGKV2-30, SERPINB9, SERPINB8,
SERPINB1, SERPINB2, SERPINB5, SERPINB6, GLIPR2, ACTN2, ACTN1, ACTN4, EZR, GDI2, QPCT, LGMN, ACTR3B, KRT33B, APEH, STOM, PBLD, GPC1, ORM1, ORM2, RAB27A, RAB27B, DCXR, PAM, DCN,
FLRT1, FLRT3, FLRT2, COL27A1, AKR7A2, AKR7A3, CTRB1, CAB39, DEFA1B, YBX1, FBN1, UBA52, NID2, NID1, IGLL5, HSPD1, WWP2, WWP1, TPI1, PRTN3, CTSH, CTSL, CTSA, CTSB, CTSC,
CTSD, CTSG, CTSZ, UBA1, GNS, OTOP1, LYZ, LYN, CRHBP, USP14, RETN, RPTN, SI, DEFA3, DEFA1, GSTA5, GSTA1, GSTA2, GSTA3, PROS1, GDPD3, BASP1, YWHAQ, YWHAH, YWHAB,
YWHAG, YWHAE, PLD3, SCUBE1, PPIC, PPIB, PPIA, FGF1, PIP, COL9A1, TF, CPA1, IGKV3-11, BROX, MXRA8, ITGB1, ITGB5, FGG, FGA, FGB, LY96, CEL, ABCB1, ABCB4, LRP2,
C8A, C8B, C8G, CHIT1, SERPINI1, SERPINI2, TOM1L2, LRRC15, PEF1, PRPH, MUC4, CRISPLD2, CRISPLD1, KLK2, KLK3, SST, FAM168B, UGDH, CXADR, GALNS, ENO2, GLO1, SFRP2, SFRP1, COL1A2,
COL6A1, KLK12, KLK11, KLK14, EMILIN1, P2RX4, CAPZA2, CAPZA1, CPVL, PCDH12, COL17A1, CHI3L1, SEC14L3, SEC14L2, IL1A, KRT6C, KRT6A, COMP, COMT, LTA4H, AKR1B1, DSC2, DSC1, SOD2, SOD3,
SOD1, VWA1, ISLR, SERPINA3, SERPINA4, SERPINA5, SERPINA6, PPIAL4A, HPSE2, MUC16, RAB5C, RAB5B, WNT7A, WNT7B, OSCAR, TMBIM1, GLG1, ENTPD2, PROCR, STAMBP, SMR3B, RNASET2, PEBP1, PEBP4, CD248,
APOC3, PGK2, PGK1, CDH11, CDH13, CDH15, CREG1, CDH16, PCMT1, NPHS2, BAIAP2L1, HNRNPK, FASN, HNRNPM, CD55, CD59, H4C3, H4C2, H4C1, H4C6, H4C5, H4C4, H4C12, H4C11, H4C9,
H4C8, H4C13, OTUB1, HSPG2, HPX, HPN, FBP1, EEF1G, ADAM9, WFDC1, IGFALS, SEBOX, TBC1D10A, IGHG4, IGHG1, IGHG2, IGHG3, BPIFB2, ENOX2, ACO1, WFDC2, ITM2B, VPS25, PHGDH, F12,
LCN2, CDHR2, CDHR5, GLOD4, QDPR, HSPA1B, HSPA1A, CLTCL1, CRTAC1, PKHD1L1, PRSS1, PRSS3, PRSS8, MAT2B, AQP2, ACTC1, FTH1, S100A11, S100A13, CACNA2D1, TNXB, GSTT2B, TNR, TNN, KRT38,
FLNA, PLBD2, TUBB, CST6, GP5, GP6, GP2, MAN1A1, ATIC, MAN2A1, SLURP1, COL18A1, PTTG1IP, TGFA, IGFL1, PLAU, PLAT, PLAA, B2M, PSAP, RBMXL1, PNP, KERA, IGFBP2, IGFBP7,
CLIC1, PPIAL4C, EREG, IGLV1-51, PLSCR1, PRKACA, PRKACB, GNA14, GNA13, GNA11, MFGE8, SEMG1, SEMG2, TMEM132A, SULF2, SULF1, ATP6V0A1, ATP5F1A, NANS, MATN1, MATN2, BDH2, KRT3, KRT2, KRT1,
KRT7, KRT9, KRT8, SPTBN4, CHMP2B, CHMP2A, H2AZ2, H2AX, MACROH2A1, H2AZ1, PEDS1-UBE2V1, H2AJ, BAIAP2, GP1BA, GLB1, ODAM, EDIL3, UBE2D2, UBE2D3, APOD, APOE, APOB, APOH, LGALS3BP, HP,
AXL, PMP2, ZP1, ZP3, ZP2, ZP4, TTYH3, DES, ACE, ATP5F1B, NHERF2, NHERF1, CPM, CPE, CPQ, KRT13, KRT10, COL11A1, COL11A2, ALDH1L2, ALDH1L1, GNG7, GNG4, SERPIND1, OMD,
ELN, B4GALT1, SULT2B1, MTCL2, PPP2R1B, WNT2B, HSPB1, CSPG4, PEDS1, SCGB1A1, ALAD, IL12B, IL12A, ELANE, PDCD10, IGKC, ACLY, BPIFA1, ARL15, CBLIF, ACTR1B, ACTR1A, CD177, QSOX1, AGRP,
AGRN, ECM2, ECM1, CANX, PTPA, PTGDS, C1RL, MME, ALOX15B, ENDOD1, ADIRF, AHCY, TIMP3, EPX, SCPEP1, NME2P1, CMPK1, ACTR3C, POTEJ, POTEI, POTEF, SFN, ACTB, MGAT1, MGAT5,
MMP8, MMP9, MMP7, MMP2, SHMT1, WARS1, MAN2B2, MAN2B1, FSTL3, FSTL1, UBB, UBC, PATE2, AKR1A1, H2AC25, HSP90AB2P, FGF10, VCAM1, APRT, AQP1, LCP1, PKM, NAPRT, COL5A3, LAMP2,
LAMP1, ASAH1, CETP, BCAS1, PABPC1L, CD81, CD86, RTN4RL1, RTN4RL2, ADA2, SYTL1, TKT, CIB1, ATP6V0D1, PSMA2, PSMA1, PSMA7, PSMA8, MEGF8, GSTP1, CAPZB, GSTO1, TTC38, HMGB2, HMGB1,
TGM2, TGM4, RALB, RALA, SGSH, VPS37D, VPS37C, VPS37B, GUCA2B, COL12A1, CHIA, CBR1, ANXA1, ANXA3, ANXA2, ANXA5, ANXA4, ANXA7, ANXA6, PYGB, PYGL, PYGM, PGM1, PGM2, SHBG,
VPS36, NEDD4L, THY1, ANGPTL6, ANGPTL4, ANGPTL2, ANGPTL1, MMP16, MMP17, MMP19, GPRC5A, GPRC5C, AHSG, PFN1, IL34, AZU1, GATM, GNB4, GNB1, GNB3, GNB2, IGKV2-28, IL18BP, RPE, RP2,
WNT9A, SERPINC1, CLN5, FLNB, SIAE, PXDN, NPEPPS, RAB7A, EFEMP1, EFEMP2, WNT5B, WNT5A, TXN, ANPEP, GGH, PGAP6, PRCP, LPO, DDAH1, DDAH2, JAM3, GALNT7, KIF12, NAGLU, LOXL2,
SELENBP1, SNX18, ICAM1, CTDSP1, SPINT1, APOA5, APOA1, SLIT3, SLIT2, SLIT1, DBI, PRG2, PRDX6, PRDX5, PRDX2, PRDX1, MMRN2, CSTB, CD38, CD34, UEVLD, ADAMTS10, ADAMTS13, SORD, FCGR3A,
FCGR3B, ALDH1A1, ALDH1A3, RBP3, RBP4, CHTF8, GPRC5B, FAT4, RHOJ, RHOG, ESD, DSPP, NPR3, HRG, AMELX, AMELY, PODN, COL25A1, CTRB2, IGHA2, IGHA1, TLN1, PROM2, RNASE1, RNASE2,
FGF9, FGF8, FGF6, TXNDC17, CNDP2, TECTA, TECTB, VEGFA, VEGFB, FLOT1, FLOT2, PLA2G15, FOLH1, COTL1, EPHB4, ANG, LYPLA1, STEAP4, SPON2, FBN2, IGLC1, IGLC3, ITIH1, ITIH3, ITIH2,
ITIH4, GMPPA, TPP1, MYL6, PALS1, HBEGF, GSTT2, LDHC, CAND1, ASS1, SPX, SPR, SPN, SPPL2A, GRP, GRN, TMC4, UBE2NL, RAC2, RAC3, RAC1, VCP, MYO1D, MYO1C, LGALS3,
LGALS1, JCHAIN, BMP7, BMP4, CAP1, CAPG, MPO, MPI, ADH5, IL6ST, PPP1R7, ACAT1, ACAT2, BHMT2, MMP28, MMP25, MMP26, MMP23B, B3GNT1, B3GNT8, FN1, KRT75, KRT74, KRT77, KRT76,
KRT71, KRT73, KRT72, KRT79, NT5C, NT5E, GNAQ, GNAS, GNAL, SLC44A2, SLC44A4, C1R, HBB, HBZ, ACTR3, ACTR2, IDUA, WNT8A, WNT8B, NAPB, NAPA, COL15A1, S100A9, S100A8, GNG12,
SHH, LUM, LGI1, SMS, SMO, RTN4R, F2, MON2, F9, CHL1, ACT, A1BG, IGHM, KLKB1, CPB2, CRH, CR1, GPD1L, CD63, PSCA, DNASE1, G6PD, PPIAL4D, SERPINF1, SERPINF2,
CUBN, MINPP1, GANAB, SPP1, MYL6B, RAB2A, RAB2B, RAB21, NQO2, ARRDC1, CCT6A, CANT1, GBA1, GAPDH, SLC3A2, H4C16, ABHD14A, PLPP1, GPI, PPT2, SARS1, EPS8, SFTPD, SFTPB, SFTPC,
ADAMTSL5, HAS3, ARSG, CA4, CXCL3, UBE2N, HDHD2, EIF6, SUSD2, C9orf72, PATJ, C16orf89, SLC5A10, SDCBP, COL26A1, DNASE2, MITD1, GPLD1, CAT, ARSA, ARSB, HEXA, CA1, HEXB, RBMX,
OGN, FBLN2, FBLN1, FBLN5, SEMA5A, TGFBI, CRYL1, CORO1B, CORO1A, WASF2, WASF3, YWHAZ, PAPPA2, NAGA, FOLH1B, MFAP5, MFAP4, MFAP2, MFAP1, CCT2, CCT3, CCT4, ASPN, UBE2V2, LBP,
ATP1B1, FABP4, FABP5, FABP3, PGAM1, AKR1C1, IGLV3-19, NEU1, TUBB6, TUBB1, SH3BGRL3, OLFM4, TNC, LRG1, MSN, COL8A2, COL8A1, LILRB4, CDC42, FETUB, EPHX2, APOA4, APOA2, LYVE1, NME1-NME2,
IGKV2-40, GHRL, HBA1, MUC5B, RAP2B, CORT, LRRC57, FAM3C, TUBB4B, IGKV1-5, CCL3, NME1, NME2, FREM2, GSTM2, GSTM3, FCGBP, ATP8A1, UMOD, AFM, AZGP1, CRISP3, SCARB2, NIBAN1, NIBAN2,
DYNC1H1, PZP, DDT, LAMC2, LAMC3, LAMC1, PCBD1, MDH2, MDH1, KRT28, KRT26, KRT27, KRT24, KRT25, HYAL1, DPEP1, IFNAR2, SERPINE1, SERPINE2, C4A, C11orf52, BKGD, KPNB1, HGD, CILP,
PLXDC1, WNT3A, RAB10, NAXE, GAA, CPNE8, PON1, CPNE3, CPNE2, UGP2, NECTIN2, NECTIN4, EHD4, EHD1, ADIPOQ, MUC1, CRB2, TSG101, FGL2, CTHRC1, DIPK2A, PGAM4, PGAM2, FABP1, AKR1C4,
EPS8L1, EPS8L2, BTD, BTC, HSP90AA4P, PRELP, TNFRSF6B, CAMP, TXNDC5, SPINK1, CCN5, CCN6, CCN4, IL22RA2, AKR1C3, H2AC17, H2AC16, H2AC13, H2AC12, H2AC15, H2AC14, H2AC8, H2AC7, H2AC11, H2AC1,
H2AC6, H2AC4, RHOQ, CD14, ENPEP, RHOF, H4C15, H4C14, FUCA1, FUCA2, GNL1, SERPINA10, FIGNL1, CLU, KNG1, LMAN2, ACTG1, ACTG2, SNORA29, IDH2, IDH1, NPPB, CUTA, BPGM, ADGRE5,
ADGRE3, LIPH, PI15, ROBO4, RNH1, SLC26A2, SLC26A4, PAICS, VTA1, AKR7L, EGFR, ADAMTS3, ADAMTS9, CDH1, CILP2, DOP1B, MERTK, SLC5A8, IGLV3-21, ENAM, TOM1L1, FGF22, FGF23, MPST, ALDH7A1,
SPOCK1, SPOCK2, SPOCK3, NAPSA, ATP6V1A, MVP, ALB, LY86, CD9, CD274, DNM1, DNM3, DNM2, CRYAB, UPK3A, LDHA, LDHB, CFL2, CFL1, FOLR1, COL7A1, COL4A6, COL4A5, COL4A4, COL4A3,
COL4A2, COL4A1, XPNPEP1, XPNPEP2, QPRT, CFHR3, SRPX2, H2AC18, H2AC19, SRI, LOX, PIGR, IGKV1-33, IGKV1-39, COL19A1, TALDO1, CRYZ, CRYM, ATP6V1B1, ATP6V1B2, ANGPT2, ANGPT1, ANGPT4, IGLV2-14, ARHGDIA,
HBA2, SMPDL3B, SMPDL3A, VPS4A, VPS4B, GBE1, CLTC, PCOLCE, CPNE9, CPNE1, CPNE7, CPNE6, CPNE5, CPNE4, EEF2, LIPI, MTHFD1, RAB4A, ATP6AP2, SECTM1, GGTLC2, NARS1, TOLLIP, NAMPT, IL15RA,
POMC, GGT2P, GGT1, GGT6, PTPRS, PTPRG, PTPRD, PTPRJ, GGTLC3, APCS, LTBP4, LTBP2, LTBP1, AMY1C, MLPH, DEFB1, RAB11A, RAB11B, LCAT, RDX, PARK7, GUSB, CLEC3B, AMBP, AMBN,
VIM, WNT11, AGT, COL11A2P1, HPR, HMCN1, ARF3, ARF1, ARF6, ARF5, CD44, GAS6, ACTA1, COL6A3, CALCA, CKB, ICOSLG, ARHGAP1, ANXA11, LDHAL6A, HSP90AB1, TRHDE, GRB2, ITFG1, CXCL12,
PEPD, VASH1, ACP1, ACP2, GLA, ACP3, NAAA, VAT1, GGACT, STXBP2, HAPLN1, IL4, IL5, IL2, ADGRG1, GDF15, MYH10, MYH11, PPP2R1A, PGD, MIF, RNPEP, SNCA, FKRP, PODXL,
MC1R, SLC9A3, A2M, FAH, AMY2A, AMY2B, PCBP2, PCBP3, PCBP1, SEMA3C, CNMD, A2ML1, TOM1, MYOC, MYOF, EGF, SLC12A1, SLC12A3, STK26, STK25, STK24, PSME2, GRHPR, TAGLN2, GSS,
GSR, GSN, PABPC1, PABPC3, IDE, SORL1, PGLYRP2, PGLYRP1, SAA4, SAA2, SAA1, ST3GAL6, C9, C3, C2, C7, C6, C5, CP, PGA3, PGA4, NUCB1, ARPC3, ARPC2, LAP3,
HID1, DDTL, FGFBP1, PABPC1L2B, PABPC1L2A, FRK, PACSIN3, COPA, H2AC21, H2AC20, WNT9B, FASLG, ACE2, TINAG, LTF, PROM1, CSF1, CNTN1, IQGAP1, ZG16B, CST3, GSTT1, MVB12A, COL13A1, KL,
ALDH9A1, DYSF, RPS27A, LAMA1, LAMA2, LAMA3, LAMA4, LAMA5, F8, UNC119, ABHD14B, BST1, IMPG2, SERPING1, SERPINA1, SERPINA7, TSPAN1, TSPAN6, TSPAN8, THBS4, THBS1, HSP90AA1, RAB35, RAB3D, RAB3B,
PDCD6IP, WNT16, HSPA6, HSPA4, HSPA8, LIFR, EMILIN2, GC, TTR, GCA, PROZ, NUTF2, SDCBP2, VASN, MASP1, MASP2, VDAC1, MISO1, NEDD4, TMPRSS2, ANO6, COL3A1, MELTF, SLC2A5, CEACAM1,
CEACAM5, CEACAM8, FMOD, SRGN, KRT84, DPP4, DPP7, GOT2, GOT1, BCAN, AMY1A, AMY1B, CNP, RHCG, ACTA2, EMID1, HRNR, MGAM, TPT1, MYH9, CC2D1A, CAPN7, CAPN5, CAPN1, TKFC,
MAN1C1, GM2A, GPX3, BGN, MYO5C, MYO5A, PLG, ALDOA, ALDOC, ALDOB, SFTPA2, SFTPA1, CD2AP, IGKV3-20, VCAN, ATRN, FBL, ITGA1, ITGA3, UFSP1, INKA1, ITGAL, CRTAP, ABAT, CFP,
ZNF114, B3GAT3, CALM2, CALM3, CALM1, UPK1A, UPK1B, PTPN13, MSMB, MYDGF, CHMP3, ENTPD6, LRRC26, MPDU1, GCNT3, ATP5F1C, NPC1, RAB3GAP1, SLC36A2, BTG2, PSMB9, PSMB8, PSMB7, PSMB6, PSMB5,
PSMB4, PSMB3, PSMB1, VPS13D, VPS13C, BEX5, SELENOF, KRR1, TP53I3, RAB33B, CHMP4A, CHMP4C, COBLL1, PPP3CC, RPL12, MTCH2, TIAL1, MTARC2, TRIM75, ANKFY1, PLA2G3, GHITM, FKBP1A, ANKRD19P, EPB41L2,
PCNA, DKK1, TGS1, ADAM10, HAGH, PCSK9, PCSK2, PCSK1, PCSK6, PLTP, RPL13AP3, CDC37, MPHOSPH8, MGP, ABI1, KRT34, IL27, ADCY1, SLC22A2, OPTC, ACACA, MRGPRD, MRGPRF, BPNT1, BCL3,
CLMP, MTM1, SERPINB3, SERPINB4, ASXL1, HDDC2, HLA-B, HLA-A, EEF1AKMT1, RAB6A, NAPEPLD, NAT8, C19orf18, COX5A, COX5B, TMEM256, TMEM254, SLC35F6, TRMT112, TSPAN15, PDXK, PDXP, INSL4, KLHL17, SLK,
MSMP, RAPGEF3, POC1B, SNRPD3, SNRPD2, KRT33A, PLOD3, NKX6-1, KCTD12, TUBA1C, TUBA1B, TUBA1A, CHMP6, RBBP8NL, GPC3, GPC4, ALDH3A2, ALDH3A1, PSMD14, PSMD11, PSMD13, PSMD12, MYLK4, EEF1A1, MNDA,
TPSAB1, CALR, SPRR3, PFN2, PPA2, PPA1, SPAST, PAH, DCD, THRB, INTS11, RILPL2, LYPD2, LYPD3, CD27, FAT2, FAT1, PSG4, LSM6, GAMT, PLCD1, H1-4, H1-5, CKMT1A, CKMT1B,
BLOC1S1, SLC38A1, NCOA5, AP1S1, HNRNPA1, IGLL1, FUT2, KRIT1, SCRIB, CTSK, CTSE, CTSF, CTSS, CTSV, GLUL, CPXM2, TMEM33, PRH2, PRH1, ACOT11, ACOT13, MYO15A, NACA, PDGFC, VAV3,
FERMT3, SYNGR2, CRKL, UBAC1, FXR2, CHCHD3, RPL7A, HNMT, VWF, NRP1, SPHKAP, KIFC3, HS6ST2, PLPBP, CCL4L1, FCRL4, PDCD1LG2, CHST14, RFNG, SCNN1B, SCNN1A, RUSC2, PTHLH, NAA50, TPPP3,
TDP2, PI3, AMH, AMN, COL9A2, COL9A3, ARL1, ARL3, ARL2, ARL6, RRM1, TXNL1, IGKV3-15, BBOX1, SLC4A4, SLC4A1, DCTN2, MXRA5, IGSF8, MOB1A, MOB1B, ITGB3, ITGB2, ITGB4, ITGB7,
ITGB6, ITGB8, RAN, FGR, EXT2, IL9R, MAOB, MESP2, HNRNPL, ABCB6, CD58, ANTXR1, MAP4, PTPN23, EPHA10, MSRA, PDHB, LRRC17, TEKTL1, AARS1, FSHB, SIRPA, IGKV3-7, GLTP, GATD1,
CDCA8, MUC7, RELT, RELN, HDGF, KLK5, KLK6, KLK8, COPS8, COPS6, COPS4, MDGA1, IGF2, IGF1, TEX14, BMPER, DYNLL1, CARHSP1, DNASE1L1, SFRP4, SFRP5, LACRT, EPCAM, COL6A2, KLK13,
PLLP, LRRK2, MRPL18, PLA1A, KDSR, SNCG, DNPEP, TWSG1, CALB1, TUT4, PTGR1, PTGR2, MTUS1, DST, DSP, DOCK2, LIN7A, LIN7C, RPL37A, SSC5D

Gene list: extracellular region part
Any constituent part of the extracellular region, the space external to the outermost structure of a cell. For cells without external protective or external encapsulating structures this refers to space outside of the plasma membrane. This term covers constituent parts of the host cell environment outside an intracellular parasite. (Gene Ontology, GO_0044421)
